Gene list: Hepatitis C virus subtype 1b E2 protein
Species: Homo sapiens
Database: Enrichr library Virus-Host PPI P-HIPSTer 2020
Set type: human proteins that interact, or are predicted to interact, with a virus or viral protein
Resource: http://phipster.org/

Genes (12):
SIRPB2, STAT1, TRGV3, GRB2, MDM2, IGSF9, RBL1, FN1, CTLA4, ESR1, SRC, BRCA1
